Organism: Gallus gallus
Source: Gene Ontology annotations
Aspect: biological process
Evidence codes: IEA electronic annotation

Genes annotated directly: involved in, IEA (5):
CYBA, A0A8V0XYT9, TLR4, FAS, CD36

GO term: positive regulation of reactive oxygen species biosynthetic process
Any process that activates or increases the frequency, rate or extent of reactive oxygen species biosynthetic process.
Identifier: GO:1903428
Synonyms: positive regulation of reactive oxygen species anabolism; positive regulation of reactive oxygen species biosynthesis; positive regulation of reactive oxygen species formation; positive regulation of reactive oxygen species synthesis; up regulation of reactive oxygen species anabolism; up regulation of reactive oxygen species biosynthesis
Parent terms: is a positive regulation of biosynthetic process; is a regulation of reactive oxygen species biosynthetic process; is a positive regulation of reactive oxygen species metabolic process
Regulates: positively regulates reactive oxygen species biosynthetic process
